ZNF418 (zinc finger protein 418)
Homo sapiens, ChEA3 tissue library, prostate

Content: genes co-expressed with the factor in samples of this tissue

Co-expressed genes (300):
CC2D2A, ZNF875, ARID1B, ZNF606, RP11-124L9.2, ZNF559-ZNF177, ZNF559, SHPRH, ZNF814, ZNF562, ZNF577, ZNF587B, ZNF417, SENP6, GK5, MBD5, ENOSF1, RP11-1023L17.1, GRK3, ZNF667, ZNF587, DPY19L3, SECISBP2, ZNF841, ZFP14,
MLYCD, CCDC125, TSHZ2, ZNF33B, MPDZ, SMAD2, ZNF235, TNRC6B, ZNF528, RBM47, AMN1, ZNF33A, ZNF507, UTRN, FARP1, AC074141.3, MAML3, DDX17, KATNAL2, ZNF780B, N4BP2L2, SLC25A27, NKTR, GCC2, ZNF493,
TVP23C, PHYKPL, GARNL3, ZNF277, LRP2BP, ZNF721, ATXN3, CFLAR, ZNF470, WDR27, AP000347.2, LONP2, TXLNGY, LTO1, NPIPB4, RP11-188C12.2, PRR34, INO80D, MSI2, PFN1P2, ZNF708, NFX1, ICA1L, FAM47E, MED28,
REV3L, CEP43, ZNF224, ZNF586, SPATA31G1, GOLGA2P5, RYR3, ZNF621, PBOV1, ANKRD36, ZKSCAN1, CATSPER2, ZNF283, TTC3, ZNF793, LONRF2, CHD6, ZMAT1, HOOK3, ZNF43, BRWD1, PLEKHA5, PPP1R9A, TET2, NRIP2,
ERVW-1, FAM221A, RP11-1264N5.1, NAIP, ZBTB20, FAM241A, L3MBTL1, AHI1, ZNF506, SPDYE10, N4BP2, AKR1B15, PARP11, AC092881.1, AFF1, PHC3, KDM5D, STAG3, ZNF431, AC006116.20, RGPD6, ZNF790, MPV17L, ZNF320, GTF2IRD2,
WTIP, ZNF891, CSPG4P12, RP11-437B10.1, SPDYE15, PARD3B, ZNF568, ZNF445, NOTCH2NLA, TPO, DMAC2L, UNC80, ZNF776, SMARCA2, BAZ2B, ZNF546, ZNF432, ZNF483, MDM4, ZNF91, ZNF737, NME9, SMG6, ZNF233, FGF13,
ZNF333, SLC60A2, RIC3, USF3, ARL17B, CACNB2, ZNF135, MFSD1P1, MCF2L, BLTP1, SBF2, GUSBP2, MYO9A, AC010970.2, CNKSR3, BICD1, UBN2, DMD, ZNF268, SMG1P7, ZNF529, SMG1, CFAP70, USP34, B4GALNT2,
RP11-226E21.4, TAB3, PAPPA, PSMG4, CPLANE1, POLR2J3, ZNF780A, KALRN, AC009060.1, RP11-347C12.1, GOLGB1, ALG11, ZNF765, RPL32P3, ANKRD44, LPP, ZNF280D, UBAP1L, CARD8, MRTFB, ZNF519, EPC1, ZNF552, SYNJ2BP, FAM227A,
TDRD3, CARINH, LRCH3, RGPD5, ZNF767P, ZNF274, AAK1, PIAS2, RP11-848G14.5, NEDD4, MAGI1, TEX9, CRYBB2P1, ABCA9, ZNF649, ATXN7, SORBS2, ABCA5, NOPCHAP1, TAS2R30, KRABD5, BCLAF3, ATAD2B, AL023806.1, RP11-274B21.1,
DAAM1, LRRC37A3, PHF21B, CFAP44, ZNF773, STK33, ZNF782, ZNF544, HSPD1P11, NFIB, SCAF8, ZNF141, ZNF160, ACOT11, CYB5R4, FBXL20, ASPG, UNC5C, ZNF292, ARMCX4, ZNF234, TIAM2, GPR21, HLA-DQA1, ZNF549,
FAXC, TBCK, PNISR, SREK1, OGG1, ZNF462, RPAIN, NSUN7, ZNF236, PLCB1, RSKR, MACROD2, ZSCAN30, SLC27A5, DOP1A, ZNF331, PLEKHM3, RPAP2, NRDE2, KYNU, ZNF354B, MAPKAPK5, ARHGEF38, SLC22A5, MCM9,
NPHP3, SPDYE16, SLX4IP, ZNF704, INTS6, ECHDC2, DIP2C-AS1, GPATCH2L, BRAF, FRA10AC1, ZNF662, ZNF200, NHLRC3, ARL17A, MTRFR, ALG13, RP11-22B10.3, BLOC1S6, KLRD1, CHD2, PRSS48, FSIP2, MLH3, YPEL1, ZFP82
